Organism: Homo sapiens
Source: ChEA3 tissue library, colon
Content: genes co-expressed with the factor in samples of this tissue

Co-expressed genes (299):
ASCL5, AL691477.1, AC004824.1, AC004824.2, AC090154.1, AC004754.3, AGRN, CEMIP, ALDH3A1, DMRTA2, NECTIN4-AS1, PHGDH, ARHGDIG, AC007347.1, NEBL, SLCO1B3, PERP, ZSCAN12P1, MPRIP, ARG2, EVX1, PSAPL1, PTPN13, AC016772.4, STPG3,
CEMIP2, PDIA2, AL132640.1, SET, SNTB1, ACBD5, G3BP2, NPM1, RNF43, PPP4R2, GSTM3, AC131263.1, AC008914.1, PPP2R2A, RBM27, RGS11, CADPS, MZT1, AC073657.1, EIF2S3, PPP2CA, PLEC, TNNC1, AC093826.1, PSMD1,
CD46, RPS2, GAPDH, DHFR, AMD1, CSNK1A1, XPO1, PTMA, VDAC1, ARHGAP35, MB21D2, AC090498.1, DDX3X, FLNB, PGAP1, RP11-129B9.2, MTND1P21, SSB, RP11-697E2.6, SCD, IDH1, IPO7, PDX1, SLCO1B7, PPL,
YME1L1, RP11-9M16.3, IRX5, ADIPOR2, LRP6, SMG1P6, RP11-767L7.2, RAB10, HMGB1, SLC34A3, PPP1CC, YTHDF1, DNASE1L2, CERS6, VCP, SUCO, PKM, MSI2, OTUD3, AC008759.1, TAF7, SELENOI, FOXQ1, MNMIP1, ZNF488,
AURKA, AC074338.4, BPNT2, GPT2, BZW1, POR, AC005086.2, WNT11, LARP1, FBXW10B, YAP1, SEC14L2, RIPK4, TMEM245, AP1S1, RIPPLY1, PTBP3, ALOXE3, HNRNPK, CEACAM18, PDXK, TCF20, LGALS7, SHB, MSH3,
TNPO1, VEGFA, S100A14, PSMD5, MMP24, LAMB3, MSMO1, EPB41L2, PAX9, PSPC1, SLC6A20, GTF2IRD1, RP11-344N10.4, NUFIP2, USP47, EML2, ETF1, NQO1, AL645728.1, NUDT15, LINC03040, YARS1, GXYLT1, SLC11A2, SLC31A1,
KCTD3, RP11-712L6.8, CH507-9B2.5, NIPA1, HEXIM1, HJURP, CTC-454I21.3, AHNAK, TMBIM6, SHMT1, DNAJA2, GPR180, GAN, PALS1, ITGA6, ENC1, EIF2S2, NAB1, YY1, ECT2, SP6, MGAT3, TMEM41A, TNFRSF10A, RNF128,
GSPT1, DDI2, RAN, CEBPZ, LRP11, GABPA, TDG, YWHAG, CYP1A1, CTNNB1, AJUBA, TUBB4B, SLC3A2, PAPOLA, ZNF664, TENT4B, HNRNPA1P10, PLEKHG4, WWC1, CNTF, GLRX5, HOXB3, OXSR1, GALNT6, RNF224,
CCNC, RP11-408I18.9, CDK12, RLIM, RP11-351O1.3, SULT1C3, TGS1, DIS3, STARD4, SMC2, AC016717.1, HSPA8, BMP7, RMDN3, LGALS7B, BMP4, H4C16, CTC-461H2.2, ZBTB11, UBQLN1, LRCH1, PRDX1, DDIT4, PUM1, HNRNPA1,
MASTL, RP11-361M10.3, ADAM9, HMMR, MAP3K9, CDC25C, NEMP1, CA9, RIMBP3B, EPHA2, AHCYL1, CDC25A, SAMD5, AP001187.11, WDR77, GPR75, KDM5C, ELOA, HLCS, H4C1, MGAT5, CHD8, LEMD1, CTBP2, EIF1AX,
HNRNPH1, RP11-472B18.1, NECTIN4, LMAN1, RP5-935K16.2, PRKCI, YOD1, TULP4, RHOBTB3, KRT13, RP11-760D2.10, HSPE1P3, CLOCK, H2BC11, KRT7, SMC4, EIF5AL1, ARHGAP5, UBXN7, RP11-458F8.1, FOXN2, HNRNPU, RP11-545J16.1, DHDH, KPNA4,
CNOT6, SYNCRIP, RP11-1252D15.1, CUL3, NAA50, ACP4, RPL7P1, EIF4B, GPI, MCCC2, BRD9P2, RP11-56H7.2, API5, FOXA1, DEK, CAND1, GCLM, ALPP, PLA2G2E, TWF1, THAP9, GUSBP10, PPP1R26, PADI1

Transcription factor: TBX3 (T-box transcription factor 3)
